neurofibroma
Mus musculus, Alliance of Genome Resources disease annotations

A moderately firm, benign, encapsulated tumor resulting from proliferation of SCHWANN CELLS and FIBROBLASTS that includes portions of nerve fibers. The tumors usually develop along peripheral or cranial nerves and are a central feature of NEUROFIBROMATOSIS 1, where they may occur intracranially or involve spinal roots. Pathologic features include fusiform enlargement of the involved nerve. Microscopic examination reveals a disorganized and loose cellular pattern with elongated nuclei intermixed with fibrous strands. (From Adams et al., Principles of Neurology, 6th ed, p1016)

Identifier: DOID:962
Synonyms: neurofibromas
Parent terms: is a peripheral nerve sheath neoplasm
Child terms with annotated genes: neurofibrosarcoma (2); plexiform neurofibroma (1); neurofibromatosis (12)
Evidence codes: IEA electronic annotation

Associated genes (1):
- Kit (Kit proto-oncogene receptor tyrosine kinase): marker via orthology, IEA based on KIT (Hsa)

Further genes annotated to more specific terms (13):
- Bglap (bone gamma carboxyglutamate protein)
- Bglap2 (bone gamma-carboxyglutamate protein 2)
- Bglap3 (bone gamma-carboxyglutamate protein 3)
- Coq6 (coenzyme Q6 monooxygenase)
- Lztr1 (leucine-zipper-like transcriptional regulator, 1)
- Mxi1 (MAX interactor 1, dimerization protein)
- Nf1 (neurofibromin 1)
- Nf2 (neurofibromin 2)
- Nme1 (NME/NM23 nucleoside diphosphate kinase 1)
- Nme2 (NME/NM23 nucleoside diphosphate kinase 2)
- Prune1 (prune exopolyphosphatase)
- Smarcb1 (SWI/SNF related BAF chromatin remodeling complex subunit B1)
- Vegfa (vascular endothelial growth factor A)
